Organism: Homo sapiens
Source: Harmonizome
Gene-trait associations curated from genetic association studies

NTM, FHIT, RASGRP4, SLTM (Asperger Syndrome; An autism spectrum disorder that is characterized by significant difficulties in social interaction, along with restricted and repetitive patterns of behavior and interests. It differs from other autism spectrum disorders by its relative preservation of linguistic and cognitive development. (Human Disease Ontology, DOID_0050432))
SHBG (Testosterone; An androstanoid having 17beta-hydroxy and 3-oxo groups, together with unsaturation at C-4-C-5.. (Chemical Entities of Biological Interest Ontology, CHEBI_17347))
DDX39B (Allopurinol; A bicyclic structure comprising a pyrazole ring fused to a hydroxy-substituted pyrimidine ring. (Chemical Entities of Biological Interest Ontology, CHEBI_40279))
DGKK (Hypospadias; A physical disorder characterized by an abnormally placed urethral opening on the underside of the penis or on the perineum. (Human Disease Ontology, DOID_10892))
G6PC2, MTNR1B, ZMAT4, PRDM5 (Blood Glucose)
TCL1A (Aromatase Inhibitors; disease cluster belonging to disease group metabolic (Genetic Association Database))
HLA-DQA1, PLA2R1 (Glomerulonephritis, Membranous)
CDKAL1, IGF2BP2 (Diabetes, Gestational)
KCNIP4, NUGGC (Suicidal Ideation; A risk factor for suicide attempts and completions, it is the most common of all suicidal behavior, but only a minority of ideators engage in overt self-harm. (Experimental Factor Ontology, EFO_0004320))
PDGFRA, PRRX2, RPL22P13, KCNE3, SUCLG2 (Astigmatism; Unequal curvature of the refractive surfaces of the eye. Thus a point source of light cannot be brought to a point focus on the retina but is spread over a more or less diffuse area. This results from the radius of curvature in one plane being longer or shorter than the radius at right angles to it. (Dorland, 27th ed). (Experimental Factor Ontology, EFO_0004222))
MTHFR, CBS, CPS1 (Homocysteine; A sulfur-containing amino acid consisting of a glycine core with a 2-mercaptoethyl side-chain. (Chemical Entities of Biological Interest Ontology, CHEBI_17230))
ZNF285BP (Extraversion (Psychology); A state in which attention is largely directed outward from the self. (Experimental Factor Ontology, EFO_0004317))
ZNF804B, NTNG1, AKAP6, NALF1, LRP2, VGLL4 (Anorexia Nervosa; An eating disorder characterized by refusal to maintain a healthy body weight, and an obsessive fear of gaining weight due to a distorted self image. (Human Disease Ontology, DOID_8689))
MIPEP, ZNF831, CTNND2 (Myopia; A refractive error in which rays of light entering the EYE parallel to the optic axis are brought to a focus in front of the RETINA when accommodation (ACCOMMODATION, OCULAR) is relaxed. This results from an overly curved CORNEA or from the eyeball being too long from front to back. It is also called nearsightedness. (Experimental Factor Ontology, EFO_0003927))
NEDD4 (Keloid; A tough heaped-up scar that rises quite abruptly above the rest of the skin. It is irregularly shaped and tends to enlarge progressively. Keloids arise when there is too much collagen formed in the dermis during the repair of connective tissue. (BRENDA Tissue and Enzyme Source Ontology, BTO_0003669))
EDIL3, PI16, GRM8 (Chemokines)
EHF, SLC26A9, SLC22A23 (Antipsychotic Agents; disease cluster belonging to disease group pharmacogenomic (Genetic Association Database))
HLA-A (Carbamazepine; A dibenzoazepine that is 5H-dibenzo[b,f]azepine carrying a carbamoyl substituent at the azepine nitrogen, used as an anticonvulsant. (Chemical Entities of Biological Interest Ontology, CHEBI_3387))
LEPR (Receptors, Leptin; disease cluster belonging to disease group metabolic (Genetic Association Database))
LRP1B, KCNAB1 (Aging; A developmental process that is a deterioration and loss of function over time. Aging includes loss of functions such as resistance to disease, homeostasis, and fertility, as well as wear and tear. Aging includes cellular senescence, but is more inclusive. May precede death (GO:0016265) and may succeed developmental maturation (GO:0021700). (Gene Ontology, GO_0007568))
ITPA (Anemia; A reduction in the number of circulating erythrocytes or in the quantity of hemoglobin. (Experimental Factor Ontology, EFO_0004272))
FHOD3, SOX5, CLMN, RNF144A, ASTN2, SHISA9 (Perphenazine; A member of the class of phenothiazines that is phenothiazine having a chloro substituent at the 2-position and a 3-[4-(2-hydroxyethyl)piperazin-1-yl]propyl group at the N-10 position. (Chemical Entities of Biological Interest Ontology, CHEBI_8028))
ALDH6A1, LIN52 (Circadian Rhythm; The regular recurrence, in cycles of about 24 hours, of biological processes or activities, such as sensitivity to drugs and stimuli, hormone secretion, sleeping, and feeding. (Experimental Factor Ontology, EFO_0004354))
CAMSAP2 (Epilepsy; A brain disease that is characterized by the occurrance of at least two unprovoked seizures resulting from a persistent epileptogenic abnormality of the brain that is able to spontaneously generate paroxysmal activity and typically manifested by sudden brief episodes of altered or diminished consciousness, involuntary movements, or convulsions. (Human Disease Ontology, DOID_1826))
PRKAR2B, PPARD, CDH13, KIRREL3 (Clozapine; A benzodiazepine that is 5H-dibenzo[b,e][1,4]diazepine substituted by a chloro group at position 8 and a 4-methylpiperazin-1-yl group at position 11. It is a second generation antipsychotic used in the treatment of psychiatric disorders like schizophrenia. (Chemical Entities of Biological Interest Ontology, CHEBI_3766))
RELN (Neurofibrillary Tangles; Pathological protein aggregates formed by hyperphosphorylation of a microtubule-associated protein known as tau, causing it to aggregate in an insoluble form. (Human Phenotype Ontology, HP_0002185))
STN1, CFAP57, ZNF492, ZNF98, SLC44A4, FAM162B (Telomere; A terminal section of a chromosome which has a specialized structure and which is involved in chromosomal replication and stability. Its length is believed to be a few hundred base pairs. (Experimental Factor Ontology, EFO_0004359))
COL1A2 (Vital Capacity; The volume of air that is exhaled by a maximal expiration following a maximal inspiration. (Experimental Factor Ontology, EFO_0004312))
ACKR1, FCER1A, CADM3, DLG2 (Chemokine CCL2; disease cluster belonging to disease group immune (Genetic Association Database))
CDKN2B-AS1 (Endometriosis; The growth of functional endometrial tissue in anatomic sites outside the uterine body. It most often occurs in the pelvic organs. (Experimental Factor Ontology, EFO_0001065))

Collection: dbGAP Gene-Trait Associations
